# 2 iron, 2 sulfur cluster binding (GO:0051537)

Organism: Mus musculus
Source: miEAA, GO Annotations indirect mature

microRNAs (14):
mmu-miR-770-5p, mmu-miR-3470b, mmu-miR-342-3p, mmu-miR-3113-5p, mmu-miR-29a-3p, mmu-miR-3099-3p, mmu-miR-3085-3p, mmu-miR-1896, mmu-miR-29c-3p, mmu-miR-377-3p, mmu-miR-3087-3p, mmu-miR-1b-5p, mmu-miR-3064-5p, mmu-miR-29b-3p
